Gene list: Uterine Polyp
Species: Homo sapiens
Database: Harmonizome dataset DisGeNET Gene-Disease Associations
Link: https://www.disgenet.org/browser/0/1/0/C0156369
Set type: disease
Association: gene-disease associations curated from genetic association studies
Measurement: genetic association by data aggregation from genome-wide association and other genetic association studies

Genes (40):
- IGFBP3 (insulin like growth factor binding protein 3)
- HOXA10 (homeobox A10)
- WNT1 (Wnt family member 1)
- DFFA (DNA fragmentation factor subunit alpha)
- CTNNB1 (catenin beta 1)
- ESR1 (estrogen receptor 1)
- SATB2 (SATB homeobox 2)
- BCL2 (BCL2 apoptosis regulator)
- NRAS (NRAS proto-oncogene, GTPase)
- HOXA11 (homeobox A11)
- MDM2 (MDM2 proto-oncogene)
- KIT (KIT proto-oncogene, receptor tyrosine kinase)
- MCAM (melanoma cell adhesion molecule)
- ESR2 (estrogen receptor 2)
- RORC (RAR related orphan receptor C)
- SLC29A2 (solute carrier family 29 member 2)
- RBP1 (retinol binding protein 1)
- CYP19A1 (cytochrome P450 family 19 subfamily A member 1)
- PTEN (phosphatase and tensin homolog)
- SDC1 (syndecan 1)
- IPO13 (importin 13)
- VEGFA (vascular endothelial growth factor A)
- MMP2 (matrix metallopeptidase 2)
- HMGA2 (high mobility group AT-hook 2)
- NR1H3 (nuclear receptor subfamily 1 group H member 3)
- IGF1 (insulin like growth factor 1)
- PTGS2 (prostaglandin-endoperoxide synthase 2)
- IFNG (interferon gamma)
- GPER1 (G protein-coupled estrogen receptor 1)
- DFFB (DNA fragmentation factor subunit beta)
- TP53 (tumor protein p53)
- HMGA1 (high mobility group AT-hook 1)
- ENG (endoglin)
- FOXP3 (forkhead box P3)
- KRAS (KRas proto-oncogene, GTPase)
- NR1H2 (nuclear receptor subfamily 1 group H member 2)
- TNF (tumor necrosis factor)
- PGR (progesterone receptor)
- MSTN (myostatin)
- CLDN3 (claudin 3)
